Organism: Mus musculus
Source: Alliance of Genome Resources disease annotations
Evidence codes: IEA electronic annotation

Associated genes (1):
- Col3a1 (collagen, type III, alpha 1): implicated via orthology, IEA based on COL3A1 (Hsa)

Disease: Ehlers-Danlos syndrome hypermobility type
An Ehlers-Danlos syndrome that is characterized by joint hyperextensibility without skeletal deformity.
Identifier: DOID:14757
Synonyms: Benign hypermobility syndrome; EDS3; EDS III; Ehlers-Danlos syndrome type 3; Ehlers-Danlos syndrome type III
Parent terms: is a Ehlers-Danlos syndrome
